# increased IgG2 level

Organism: Mus musculus
Source: Mouse Genome Informatics, Mammalian Phenotype annotations of single-gene genotypes

greater than normal immunoglobulin class G2 level

Genes whose perturbation gives this phenotype (1):
- Abcb1a (ATP-binding cassette, sub-family B member 1A): Abcb1a<tm1Bor>/Abcb1a<tm1Bor> PMID:9820555

Further genes annotated to more specific terms (95):
Adgrg3, Ash1l, Avpr1a, B3gnt5, Bank1, Btla, Btn2a2, Cabin1, Ccr1, Ccr7, Cd209b, Cd22, Cd274, Cd28, Cd69, Cd79a, Ch25h, Clec4a2, Crtc1, Cyld, Dlk1, Efhd2, Fas, Fasl, Fcgr2b,
Flg, Fyn, Gapt, Gm40600, Gpr15lg, Hsd17b11, Hsd17b14, Igha, Ighg1, Ighg2c, Ighm, Ikzf3, Il10, Il13, Il13ra2, Il17f, Il2, Il2ra, Il4, Il4ra, Il6, Il6st, Inpp5d, Jak1, Lax1,
Lck, Lgals2, Lrrc8a, Lyn, Map3k8, Mavs, Mbl1, Mgat5b, Mir150, Mysm1, Nfatc1, Nfkb2, Nipal3, Nlrp6, Nos2, Npy1r, Nudcd3, Pdcd1, Pdcd1lg2, Pkn1, Pld4, Pstpip2, Ptpn22, Ptprc, Pycard,
Rel, Rgs13, Ro60, Sh2d1a, Stat6, Tank, Tcirg1, Timd4, Tlr8, Tmem234, Tnfrsf21, Tnfrsf9, Tnfsf10, Tnip1, Traf3ip2, Tyrobp, Unc93b1, Zap70, Zc3h12a, Zscan10

Identifier: MP:0013803
Parent terms: is a increased IgG level; is a abnormal IgG2 level
Child terms with annotated genes: increased IgG2a level (72); increased IgG2b level (44); increased IgG2c level (11)
